Organism: Macaca mulatta
Source: Gene Ontology annotations
Aspect: biological process
Evidence codes: IBA biological aspect of ancestor; IEA electronic annotation

Genes annotated directly (2):
- DPM1 (dolichyl-phosphate mannosyltransferase subunit 1, catalytic): involved in, IEA
- FKTN (fukutin): involved in, IEA

Genes annotated directly: involved in, IEA; IBA (6):
LARGE1, LARGE2, POMT2, RXYLT1, TMTC1, TMTC2

Genes annotated directly: involved in, IBA; IEA (7):
- B4GAT1 (beta-1,4-glucuronyltransferase 1)
- CRPPA (CDP-L-ribitol pyrophosphorylase A)
- FKRP (fukutin related protein)
- POMGNT2
- POMT1 (protein O-mannosyltransferase 1)
- TMTC3 (transmembrane O-mannosyltransferase targeting cadherins 3)
- TMTC4 (transmembrane O-mannosyltransferase targeting cadherins 4)

GO term: protein O-linked glycosylation via mannose
A glycoprotein biosynthetic process starting with the covalent linkage of a mannose via an alpha-glycosidic bond to the oxygen atom of a serine or threonine side chain in a protein, which can be further elongated with the sequential addition of sugar units resulting in the formation of a protein O-linked glycan.
Identifier: GO:0035269
Synonyms: protein amino acid O-linked mannosylation
Parent terms: is a protein O-linked glycosylation
